Organism: Homo sapiens
Source: Harmonizome dataset GeneSigDB Published Gene Signatures
Set type: PubMedID
Association: gene-PubMedID associations by PubMedID of publication reporting gene signature
Measurement: association by data aggregation

Genes (12):
ANAPC5, CDC37, EDARADD, FAF1, GHR, HMOX1, HSF1, HSP90AA1, HSP90AB1, HSPA1A, HSPA1B, STIP1

Gene set: 17895889-Table1a
Study: PMID:17895889
Link: http://genesigdb.org/genesigdb/signaturedetail.jsp?signatureId=17895889-Table1a
